Organism: Homo sapiens
Source: Enrichr library HuBMAP ASCT plus B augmented w RNAseq Coexpression
Set type: marker genes of a cell type
Resource: https://hubmapconsortium.github.io/ccf-asct-reporter/

Genes (102):
- FCGR3A (Fc gamma receptor IIIa)
- SLA (Src like adaptor)
- GIMAP4 (GTPase, IMAP family member 4)
- FPR2 (formyl peptide receptor 2)
- CCR5 (C-C motif chemokine receptor 5)
- CASP5 (caspase 5)
- RNASE6 (ribonuclease A family member 6)
- CXCL9 (C-X-C motif chemokine ligand 9)
- CD300LB (CD300 molecule like family member b)
- CD300A (CD300a molecule)
- NFAM1 (NFAT activating protein with ITAM motif 1)
- BATF3 (basic leucine zipper ATF-like transcription factor 3)
- CLEC7A (C-type lectin domain containing 7A)
- HAVCR2 (hepatitis A virus cellular receptor 2)
- CXCL10 (C-X-C motif chemokine ligand 10)
- CD48 (CD48 molecule)
- AIF1 (allograft inflammatory factor 1)
- SPI1 (Spi-1 proto-oncogene)
- CLEC10A (C-type lectin domain containing 10A)
- SIGLEC7 (sialic acid binding Ig like lectin 7)
- CCL3 (C-C motif chemokine ligand 3)
- FGL2 (fibrinogen like 2)
- C1QB (complement C1q B chain)
- LILRB2 (leukocyte immunoglobulin like receptor B2)
- C3AR1 (complement C3a receptor 1)
- FCER1G (Fc epsilon receptor Ig)
- HLA-DPB1 (major histocompatibility complex, class II, DP beta 1)
- MNDA (myeloid cell nuclear differentiation antigen)
- LRRC25 (leucine rich repeat containing 25)
- FCGR2A (Fc gamma receptor IIa)
- FPR3 (formyl peptide receptor 3)
- TIFAB (TIFA inhibitor)
- SLAMF8 (SLAM family member 8)
- LY86 (lymphocyte antigen 86)
- CCL4 (C-C motif chemokine ligand 4)
- CCL4L2 (C-C motif chemokine ligand 4 like 2)
- C1QA (complement C1q A chain)
- HK3 (hexokinase 3)
- HCK (HCK proto-oncogene, Src family tyrosine kinase)
- HLA-DQB1 (major histocompatibility complex, class II, DQ beta 1)
- CD74 (CD74 molecule)
- CLEC4D (C-type lectin domain family 4 member D)
- LILRB4 (leukocyte immunoglobulin like receptor B4)
- IL10RA (interleukin 10 receptor subunit alpha)
- MS4A14 (membrane spanning 4-domains A14)
- FPR1 (formyl peptide receptor 1)
- NCF1C (neutrophil cytosolic factor 1C (pseudogene))
- TYROBP (transmembrane immune signaling adaptor TYROBP)
- IGKC (immunoglobulin kappa constant)
- JAML (junction adhesion molecule like)
- SIGLEC9 (sialic acid binding Ig like lectin 9)
- FCER1A (Fc epsilon receptor Ia)
- SLAMF7 (SLAM family member 7)
- IRF8 (interferon regulatory factor 8)
- ITGAX (integrin subunit alpha X)
- CADM1 (cell adhesion molecule 1)
- CSF2RB (colony stimulating factor 2 receptor subunit beta)
- CD53 (CD53 molecule)
- MS4A7 (membrane spanning 4-domains A7)
- FCGR3B (Fc gamma receptor IIIb)
- CCR1 (C-C motif chemokine receptor 1)
- LILRA1 (leukocyte immunoglobulin like receptor A1)
- CD4 (CD4 molecule)
- IGSF6 (immunoglobulin superfamily member 6)
- LST1 (leukocyte specific transcript 1)
- PLEK (pleckstrin)
- CLEC4A (C-type lectin domain family 4 member A)
- CD300LF (CD300 molecule like family member f)
- HLA-DMB (major histocompatibility complex, class II, DM beta)
- SIGLEC1 (sialic acid binding Ig like lectin 1)
- MPEG1 (macrophage expressed 1)
- CD86 (CD86 molecule)
- CLEC12A (C-type lectin domain family 12 member A)
- CTSS (cathepsin S)
- HLA-DPA1 (major histocompatibility complex, class II, DP alpha 1)
- HLA-DRB1 (major histocompatibility complex, class II, DR beta 1)
- GZMB (granzyme B)
- XCR1 (X-C motif chemokine receptor 1)
- LCP2 (lymphocyte cytosolic protein 2)
- TFEC (transcription factor EC)
- P2RY13 (purinergic receptor P2Y13)
- GIMAP8 (GTPase, IMAP family member 8)
- FOLR2 (folate receptor beta)
- AOAH (acyloxyacyl hydrolase)
- HLA-DRB3 (major histocompatibility complex, class II, DR beta 3)
- IDO1 (indoleamine 2,3-dioxygenase 1)
- GIMAP7 (GTPase, IMAP family member 7)
- TLR8 (toll like receptor 8)
- MS4A4A (membrane spanning 4-domains A4A)
- TNFSF13B (TNF superfamily member 13b)
- CSF1R (colony stimulating factor 1 receptor)
- CLEC9A (C-type lectin domain containing 9A)
- GIMAP5 (GTPase, IMAP family member 5)
- CD1C (CD1c molecule)
- CD14 (CD14 molecule)
- FGR (FGR proto-oncogene, Src family tyrosine kinase)
- CXCR2P1 (C-X-C motif chemokine receptor 2 pseudogene 1)
- HLA-DRA (major histocompatibility complex, class II, DR alpha)
- AQP9 (aquaporin 9)
- MS4A6A (membrane spanning 4-domains A6A)
- CYBB (cytochrome b-245 beta chain)
- FCGR2B (Fc gamma receptor IIb)

Gene list: Dendritic Cells-Cdc1 (id:158)
